Organism: Aspergillus nidulans FGSC A4
Source: Gene Ontology annotations
Aspect: biological process
Evidence codes: IBA biological aspect of ancestor; IEA electronic annotation

Genes annotated directly (3):
- MZM1: involved in, IBA; IEA
- ANIA_04388 (ubiquinol--cytochrome-c reductase subunit 7): involved in, IEA
- ANIA_03131 (bifunctional AAA family ATPase chaperone/translocase BCS1): involved in, IBA; IEA

Genes annotated directly: involved in, IBA (5):
ANIA_10609 ANIA_05813 ANIA_06397 cbp4 ANIA_07549

GO term: mitochondrial respiratory chain complex III assembly
The aggregation, arrangement and bonding together of a set of components to form the cytochrome bc(1) complex (also known as ubiquinol-cytochrome c reductase), in the mitochondrial inner membrane.
Identifier: GO:0034551
Synonyms: mitochondrial cytochrome bc(1) complex assembly
Parent terms: is a respiratory chain complex III assembly; is a mitochondrial respiratory chain complex assembly
